Gene list: Bract
Species: Homo sapiens
Database: Enrichr library Jensen TISSUES
Set type: genes or proteins expressed in a tissue or cell type
Resource: http://tissues.jensenlab.org/

Genes (9):
AXIN2, BIN3, CEP131, COL27A1, DLG2-AS1, FAN1, MT-TC, POLR2B, RPL23A
